# isoleucyl-tRNA aminoacylation

Organism: Canis lupus familiaris
Source: Gene Ontology annotations
Aspect: biological process
Evidence codes: IBA biological aspect of ancestor; IEA electronic annotation

The process of coupling isoleucine to isoleucyl-tRNA, catalyzed by isoleucyl-tRNA synthetase. The isoleucyl-tRNA synthetase is a class-I synthetase. The activated amino acid is transferred to the 2'-OH group of a isoleucine-accetping tRNA. The 2'-O-aminoacyl-tRNA will ultimately migrate to the 3' position via transesterification.

Genes annotated directly (2):
- IARS1 (isoleucyl-tRNA synthetase 1): involved in, IEA; IBA
- IARS2 (isoleucyl-tRNA synthetase 2, mitochondrial): involved in, IEA; IBA

Identifier: GO:0006428
Parent terms: is a tRNA aminoacylation for protein translation
